Organism: Caenorhabditis elegans
Source: Alliance of Genome Resources disease annotations
Evidence codes: IEA electronic annotation

Associated genes (1):
- icpp-55 (Aminopeptidase P N-terminal domain-containing protein): implicated via orthology, IEA based on ICP55 (Sce), XPNPEP3 (Hsa)

Disease: nephronophthisis-like nephropathy 1
A nephronophthisis that has material basis in homozygous mutation in the XPNPEP3 gene on chromosome 22q13.2.
Identifier: DOID:0111117
Synonyms: NPHPL1; XPNPEP3-RELATED CONDITION
Parent terms: is a nephronophthisis
